Organism: Saccharomyces cerevisiae S288C
Source: Saccharomyces Genome Database phenotype annotations

Genes whose perturbation gives this phenotype (1):
- EFT2 (elongation factor 2): reduction of function, classical genetics PMID:33355653

Phenotype: resistance to chemicals: absent (paromomycin)
Parent terms: is a resistance to chemicals: absent
